Organism: Homo sapiens
Source: DisGeNET, all sources
Class: Anatomical Abnormality

Score below 0.1, mostly text-mined (12):
AR ASD1 KRT7 TAL1 TP63 SCLY ADGRG6 TSPYL2 GAL3ST4 CDAN1 IS1 PLF

Disease: Pectus excavatum
UMLS: C2051831
